# molar epithelium

Organism: Mus musculus
Source: Alliance of Genome Resources curated wild-type expression
Aspect: anatomical structure

Genes expressed here (102):
- Akt1 (Akt serine/threonine kinase 1): (TS24, immunohistochemistry) PMID:23053848; (TS27, immunohistochemistry) PMID:23053848
- Ambn (ameloblastin): (TS27, RNA in situ) PMID:34957547; (TS26, RNA in situ) PMID:34957547
- Arnt (aryl hydrocarbon receptor nuclear translocator): (TS27, immunohistochemistry) PMID:12068950
- Ascl5 (achaete-scute family bHLH transcription factor 5): (TS22, immunohistochemistry) PMID:30504223
- Axin2 (axin 2): (TS21, knock-in reporter) PMID:19653310
- Bcl11b (B cell leukemia/lymphoma 11B): (TS24, immunohistochemistry) PMID:25511173
- Bmp2 (bone morphogenetic protein 2): (TS21, RNA in situ) PMID:2226202; (TS21, RNA in situ) PMID:7577436; 1 more
- Bmpr1a (bone morphogenetic protein receptor, type 1A): (TS21, RNA in situ) PMID:21034733
- Capn1 (calpain 1): (TS26, RT-PCR) PMID:19683220; (TS24, immunohistochemistry) PMID:19683220; 4 more
- Capn2 (calpain 2): (TS22, immunohistochemistry) PMID:19683220; (TS24, immunohistochemistry) PMID:19683220; 5 more
- Cast (calpastatin): (TS26, immunohistochemistry) PMID:19683220; (TS22, immunohistochemistry) PMID:19683220; 4 more
- Ccn2 (cellular communication network factor 2): (TS27, RNA in situ) PMID:12712324
- Cdh1 (cadherin 1): (TS27, immunohistochemistry) PMID:38871845; (TS28, immunohistochemistry) PMID:38871845; 5 more
- Cdkn1a (cyclin dependent kinase inhibitor 1A): (TS26, immunohistochemistry) PMID:20816801; (TS24, immunohistochemistry) PMID:20816801
- Cldn10 (claudin 10): (TS22, immunohistochemistry) PMID:33195274
- Cmklr1 (chemerin chemokine-like receptor 1): (TS24, immunohistochemistry) PMID:23053848; (TS22, immunohistochemistry) PMID:23053848
- Ctnnb1 (catenin beta 1): (TS27, immunohistochemistry) PMID:18723525
- Cyp26a1 (cytochrome P450, family 26, subfamily a, polypeptide 1): (TS26, RNA in situ) PMID:11744378
- Cyp26c1 (cytochrome P450, family 26, subfamily c, polypeptide 1): (TS26, RNA in situ) PMID:12915310
- Dkk1 (dickkopf WNT signaling pathway inhibitor 1): (TS21, RNA in situ) PMID:15759274
- Dsg1a (desmoglein 1 alpha): (TS22, immunohistochemistry) PMID:11878758; (TS24, immunohistochemistry) PMID:11878758
- Dsg2 (desmoglein 2): (TS24, immunohistochemistry) PMID:11878758; (TS22, immunohistochemistry) PMID:11878758
- Dspp (dentin sialophosphoprotein): (TS26, RNA in situ) PMID:34957547; (TS27, RNA in situ) PMID:34957547
- Fgf20 (fibroblast growth factor 20): (TS23, knock-in reporter) PMID:22833125
- Fgf9 (fibroblast growth factor 9): (TS26, RNA in situ) PMID:23630450
- Fhl2 (four and a half LIM domains 2): (TS28, immunohistochemistry) PMID:22461197
- Foxi3 (forkhead box I3): (TS22, RNA in situ) PMID:23441037
- Foxj1 (forkhead box J1): (TS27, immunohistochemistry) PMID:18723525; (TS22, immunohistochemistry) PMID:18723525
- Foxo1 (forkhead box O1): (TS24, knock-in reporter) PMID:21397048; (TS26, knock-in reporter) PMID:21397048
- Fzd6 (frizzled class receptor 6): (TS23, RNA in situ) PMID:10415363; (TS21, RNA in situ) PMID:10415363
- Gli1 (GLI-Kruppel family member GLI1): (TS21, RNA in situ) PMID:19394325; (TS22, RNA in situ) PMID:19394325
- Gli2 (GLI-Kruppel family member GLI2): (TS21, RNA in situ) PMID:9655803; (TS22, RNA in situ) PMID:9655803
- Hey2 (hairy/enhancer-of-split related with YRPW motif 2): (TS28, RNA in situ) PMID:29155305; (TS27, RNA in situ) PMID:29155305; 1 more
- Homer1 (homer scaffolding protein 1): (TS21, RNA in situ) PMID:32070057; (TS22, immunohistochemistry) PMID:32070057; 2 more
- Homer2 (homer scaffolding protein 2): (TS22, immunohistochemistry) PMID:32070057; (TS21, RNA in situ) PMID:32070057; 2 more
- Homer3 (homer scaffolding protein 3): (TS21, immunohistochemistry) PMID:32070057; (TS22, immunohistochemistry) PMID:32070057; 2 more
- Hsp90aa1 (heat shock protein 90, alpha (cytosolic), class A member 1): (TS21, immunohistochemistry) PMID:12136260
- Hspg2 (perlecan (heparan sulfate proteoglycan 2)): (TS22, RNA in situ) PMID:15928325; (TS22, immunohistochemistry) PMID:15928325
- Itga6 (integrin alpha 6): (TS21, immunohistochemistry) PMID:8834471; (TS22, immunohistochemistry) PMID:8834471
- Itgav (integrin alpha V): (TS24, immunohistochemistry) PMID:8834471; (TS22, immunohistochemistry) PMID:8834471
- Itgb1 (integrin beta 1 (fibronectin receptor beta)): (TS21, immunohistochemistry) PMID:8834471
- Itgb4 (integrin beta 4): (TS23, immunohistochemistry) PMID:8834471; (TS24, immunohistochemistry) PMID:8834471; 2 more
- Jup (junction plakoglobin): (TS26, immunohistochemistry) PMID:11878758; (TS24, immunohistochemistry) PMID:11878758
- Kctd1 (potassium channel tetramerisation domain containing 1): (TS21, RNA in situ) PMID:33460639; (TS22, RNA in situ) PMID:33460639
- Kdf1 (keratinocyte differentiation factor 1): (TS22, RNA in situ) PMID:40739677; (TS21, RNA in situ) PMID:40739677
- Kmt2d (lysine (K)-specific methyltransferase 2D): (TS22, immunohistochemistry) PMID:34724040; (TS21, immunohistochemistry) PMID:34724040
- Krt5 (keratin 5): (TS23, immunohistochemistry) PMID:16410075; (TS26, immunohistochemistry) PMID:16410075; 1 more
- Lef1 (lymphoid enhancer binding factor 1): (TS27, immunohistochemistry) PMID:18723525
- Lgr4 (leucine-rich repeat-containing G protein-coupled receptor 4): (TS21, RNA in situ) PMID:24616052; (TS22, RNA in situ) PMID:24616052
- Lgr5 (leucine rich repeat containing G protein coupled receptor 5): (TS21, RNA in situ) PMID:24616052; (TS22, RNA in situ) PMID:24616052
- Lgr6 (leucine-rich repeat-containing G protein-coupled receptor 6): (TS22, RNA in situ) PMID:24616052; (TS21, RNA in situ) PMID:24616052
- Ltbp3 (latent transforming growth factor beta binding protein 3): (TS24, RNA in situ) PMID:25669657
- Mdk (midkine): (TS21, RNA in situ) PMID:7698992; (TS23, RNA in situ) PMID:7698992
- Mir148a (microRNA 148a): (TS21, RNA in situ) PMID:22753148; (TS22, RNA in situ) PMID:22753148
- Mir193a (microRNA 193a): (TS22, RNA in situ) PMID:22753148; (TS21, RNA in situ) PMID:22753148
- Mir203 (microRNA 203): (TS21, RNA in situ) PMID:22753148; (TS22, RNA in situ) PMID:22753148
- Mir205 (microRNA 205): (TS21, RNA in situ) PMID:22753148; (TS22, RNA in situ) PMID:22753148
- Mir218-1 (microRNA 218-1): (TS21, RNA in situ) PMID:22753148; (TS22, RNA in situ) PMID:22753148
- Mir218-2 (microRNA 218-2): (TS22, RNA in situ) PMID:22753148; (TS21, RNA in situ) PMID:22753148
- Mir23b (microRNA 23b): (TS21, RNA in situ) PMID:22753148; (TS22, RNA in situ) PMID:22753148
- Mir363 (microRNA 363): (TS22, RNA in situ) PMID:22753148; (TS21, RNA in situ) PMID:22753148
- Mir378a (microRNA 378a): (TS21, RNA in situ) PMID:22753148; (TS22, RNA in situ) PMID:22753148
- Mir98 (microRNA 98): (TS21, RNA in situ) PMID:22753148
- Mki67 (antigen identified by monoclonal antibody Ki 67): (TS24, immunohistochemistry) PMID:34724040; (TS21, immunohistochemistry) PMID:34724040; 2 more
- Notch1 (notch 1): (TS23, RNA in situ) PMID:19181188; (TS21, RNA in situ) PMID:19181188
- Notum (notum palmitoleoyl-protein carboxylesterase): (TS26, RNA in situ) PMID:38871845; (TS24, RNA in situ) PMID:38871845; 1 more
- Pcna (proliferating cell nuclear antigen): (TS28, immunohistochemistry) PMID:26010446; (TS27, immunohistochemistry) PMID:26010446; 2 more
- Pitx1 (paired-like homeodomain transcription factor 1): (TS27, RNA in situ) PMID:18082678; (TS22, RNA in situ) PMID:18082678
- Pitx2 (paired-like homeodomain transcription factor 2): (TS26, RNA in situ) PMID:9541211; (TS27, immunohistochemistry) PMID:18723525
- Pou5f1 (POU domain, class 5, transcription factor 1): (TS24, immunohistochemistry) PMID:22159899; (TS21, immunohistochemistry) PMID:22159899; 1 more
- Ptch1 (patched 1): (TS24, RNA in situ) PMID:19394325; (TS21, RNA in situ) PMID:19394325; 1 more
- Rarres2 (retinoic acid receptor responder (tazarotene induced) 2): (TS24, immunohistochemistry) PMID:23053848; (TS27, immunohistochemistry) PMID:23053848
- Rb1 (RB transcriptional corepressor 1): (TS22, immunohistochemistry) PMID:34724040; (TS26, immunohistochemistry) PMID:34724040; 3 more
- Robo2 (roundabout guidance receptor 2): (TS22, RNA in situ) PMID:11520671; (TS21, RNA in situ) PMID:11520671
- Ror2 (receptor tyrosine kinase-like orphan receptor 2): (TS25, RNA in situ) PMID:21246660; (TS21, RNA in situ) PMID:21246660; 1 more
- Rps6 (ribosomal protein S6): (TS24, immunohistochemistry) PMID:23053848; (TS22, immunohistochemistry) PMID:23053848
- Rspo1 (R-spondin 1): (TS21, RNA in situ) PMID:24616052
- Rspo4 (R-spondin 4): (TS21, RNA in situ) PMID:24616052
- Sack1h (scaffolding CK1 anchoring protein H): (TS21, immunohistochemistry) PMID:29676651
- Sdc1 (syndecan 1): (TS28, immunohistochemistry) PMID:17608588
- Sfrp5 (secreted frizzled-related sequence protein 5): (TS21, RNA in situ) PMID:26483492
- Shh (sonic hedgehog signaling molecule): (TS27, RNA in situ) PMID:22300525; (TS21, RNA in situ) PMID:19394325
- Slit2 (slit guidance ligand 2): (TS26, RNA in situ) PMID:11520671; (TS24, RNA in situ) PMID:11520671
- Smoc2 (SPARC related modular calcium binding 2): (TS22, RNA in situ) PMID:22152679
- Snai2 (snail family zinc finger 2): (TS22, RNA in situ) PMID:26538639
- Sostdc1 (sclerostin domain containing 1): (TS22, RNA in situ) PMID:22833125
- Sox11 (SRY (sex determining region Y)-box 11): (TS22, RNA in situ) PMID:26864488
- Sox2 (SRY (sex determining region Y)-box 2): (TS22, RNA in situ) PMID:22835638; (TS21, RNA in situ) PMID:22835638; 9 more
- Sox9 (SRY (sex determining region Y)-box 9): (TS21, RNA in situ) PMID:9541211; (TS22, immunohistochemistry) PMID:26538639; 1 more
- Sp6 (trans-acting transcription factor 6): (TS22, RNA in situ) PMID:14551215; (TS25, RNA in situ) PMID:14551215; 1 more
- Tbx1 (T-box 1): (TS21, RNA in situ) PMID:18572158
- Tent5a (terminal nucleotidyltransferase 5A): (TS22, RNA in situ) PMID:19740458; (TS24, RNA in situ) PMID:19740458
- Tgfbr1 (transforming growth factor, beta receptor I): (TS23, immunohistochemistry) PMID:18572160
- Trp63 (transformation related protein 63): (TS23, immunohistochemistry) PMID:16410075; (TS26, immunohistochemistry) PMID:16410075
- Vcan (versican): (TS21, immunohistochemistry) PMID:31034318; (TS27, immunohistochemistry) PMID:31034318; 1 more
- Vwde (von Willebrand factor D and EGF domains): (TS27, RT-PCR) PMID:34957547; (TS27, RNA in situ) PMID:34957547
- Wif1 (Wnt inhibitory factor 1): (TS22, RNA in situ) PMID:25893927; (TS22, immunohistochemistry) PMID:25893927
- Wnt10b (WNT family member 10B): (TS21, RNA in situ) PMID:10415363; (TS22, RNA in situ) PMID:10415363
- Wnt4 (WNT family member 4): (TS21, RNA in situ) PMID:10415363; (TS23, RNA in situ) PMID:10415363
- Wnt6 (WNT family member 6): (TS21, RNA in situ) PMID:10415363
- Wnt7b (WNT family member 7B): (TS23, RNA in situ) PMID:10415363; (TS21, RNA in situ) PMID:10415363
- Yeats4 (YEATS domain containing 4): (TS21, RNA in situ) PMID:33460639; (TS22, RNA in situ) PMID:33460639

Further genes annotated to more specific terms (219):
Agrn, Alcam, Aldh1a1, Alpl, Amelx, Ano1, Apcdd1, Atf6, Becn1, Bmp4, Bmp7, Bmpr1b, Bmpr2, Bnc2, Brd9, Bsg, Casp12, Cav1, Cdh3, Cdk4, Cemip2, Chrd, Chrna7, Cldn1, Cldn2,
Cldn4, Cldn6, Cldn7, Cnbp, Col18a1, Col4a1, Col4a2, Col4a5, Col4a6, Cpne7, Crabp1, Crabp2, Dab1, Dact2, Dag1, Dlx2, Dlx3, Dlx4, Dlx5, Dlx6, Dmp1, Dnaja1, Dsp, Dst, Dusp6,
Eaf2, Eda, Edar, Egfl6, Egfr, Egr1, Ehmt2, Eif2ak3, Eif3i, Emx2, Enam, Epas1, Ercc3, Ern1, Etv5, Evc2, Fam20c, Fgf4, Fli1, Foxb1, Foxc1, Fras1, Frem1, Fubp1, Gapdh,
Gas1, Grem1, Gtf2i, Gtf2ird1, Gtf2ird2, Has3, Hey1, Hhip, Hif1a, Hmga2, Hnrnpab, Hnrnpr, Hoxb6, Hoxc12, Hs6st1, Hsp90ab1, Hspa5, Hspa8, Id3, Irf6, Irx1, Itgb5, Kdr, Klf10, Klf4,
Krt14, Lama1, Lama2, Lama3, Lama5, Lamb1, Lamb2, Lamb3, Lamc1, Lamc2, Lamc3, Lfng, Lin28a, Lin28b, Lrp4, Lsm4, Map1lc3a, Map2k1, Mcm2, Mcm5, Mcm7, Mid1, Msx2, mt-Atp6, Mxi1,
Myc, Nectin1, Nectin2, Nectin3, Nectin4, Nfkbia, Nhs, Nid1, Nid2, Nog, Npnt, Nt5e, Ntn1, Ntn3, Ntn4, Nucleolin, Numb, Orai1, Orai2, Pa2g4, Papln, Pcdhga12, Pdgfa, Pdgfra, Pdgfrb,
Pdlim7, Perp, Pgk1, Pitrm1, Pitx3, Pkp1, Ppp3ca, Ppp3cb, Ppp3r1, Prkar1a, Prnp, Ptch2, Ptma, Rarb, Rarg, Rell2, Reln, Rogdi, Rpl21, Rps10, Rps6ka1, Rps6ka6, Rspo2, Runx1, Satb2,
Scube3, Sdc2, Sdc3, Sdc4, Set, Sfrp2, Slc10a7, Slc20a1, Slc26a2, Slc2a1, Slc2a2, Slc34a2, Slit1, Slitrk6, Smoc1, Sost, Sparc, Sulf1, Taf10, Tead1, Tfap2a, Tgfb1, Tgfb2, Tjp1, Tjp2,
Tmsb10, Tmsb4x, Tnfrsf19, Tor1aip2, Traf1, Traf2, Traf3, Traf4, Traf6, Tuft1, Vsnl1, Vwa1, Vwc2, Wnt10a, Wnt3, Wnt5a, Xbp1, Ybx3, Zfp36l1

Identifier: EMAPA:32878
Parent terms: is a tooth epithelium; part of molar
Child terms with annotated genes: lower jaw molar epithelium (194); upper jaw molar epithelium (51); molar dental lamina (54); molar enamel organ (205)
